Relations of Homo sapiens PLA2G12A in curated interaction databases, through Pathway Commons

PLA2G12A interacts with DVL2 (IntAct/BioGRID) [PMID 21988832]; EPB41L3 (IntAct/BioGRID) [PMID 24366813]; GRN (IntAct) [PMID 32814053]; HSPA5 (BioGRID) [PMID 33961781]; MEF2C (IntAct/BioGRID) [PMID 21988832]; PXDN (IntAct/BioGRID) [PMID 28514442]; RB1 (IntAct/BioGRID) [PMID 21988832]; RPS15 (IntAct/BioGRID) [PMID 21988832]; RPS6 (IntAct/BioGRID) [PMID 21988832]; TMEM37 (IntAct/BioGRID) [PMID 21988832]; TRIM25 (BioGRID) [PMID 29117863]; UCK1 (IntAct/BioGRID) [PMID 21988832, 31938050]; UMPS (IntAct/BioGRID) [PMID 21988832]; WDTC1 (BioGRID) [PMID 33961781]; WFS1 (IntAct) [PMID 32814053]; YWHAG (IntAct/BioGRID) [PMID 21988832].